Organism: Mus musculus
Source: CellMarker 2.0
Tissue: Intestine
Condition: Colorectal Cancer

Marker genes (6):
- Notch1 (notch 1): experiment (PMID 32512510)
- Msi2 (musashi RNA-binding protein 2): experiment (PMID 32512510)
- Dclk1 (doublecortin-like kinase 1): experiment (PMID 31182574)
- Il17rb (interleukin 17 receptor B): experiment (PMID 31182574)
- Yap1 (yes-associated protein 1): experiment (PMID 32512510)
- Sox9 (SRY (sex determining region Y)-box 9): experiment (PMID 32512510)

Cell type: Cancer stem cell, Intestine, Colorectal Cancer
Papers: Lineage tracing and targeting of IL17RB + tuft cell-like human colorectal cancer stem cells. Proceedings of the National Academy of Sciences of the United States of America 2019 (PMID 31182574) | Organoid modelling identifies that DACH1 functions as a tumour promoter in colorectal cancer by modulating BMP signalling. EBioMedicine 2020 (PMID 32512510)
